isoursodeoxycholate 7-beta-dehydrogenase (NAD+) activity
Drosophila melanogaster, Gene Ontology annotations

Catalysis of the reaction: 3-beta,7-beta-dihydroxy-5-beta-cholan-24-oate + NAD+ = 3-beta-hydroxy-7-oxo-5-beta-cholan-24-oate + H+ + NADH.

Identifier: GO:0106282
Parent terms: is a steroid dehydrogenase activity, acting on the CH-OH group of donors, NAD or NADP as acceptor
Aspect: molecular function
Evidence codes: EXP inferred from experiment

Genes annotated directly (1):
- scu (scully): enables, EXP PMID:12917011
